phosphoethanolamine phosphatase activity
Macaca mulatta, Gene Ontology annotations

Catalysis of the reaction: phosphoethanolamine + H2O = ethanolamine + phosphate.

Identifier: GO:0052732
Parent terms: is a phosphatase activity
Aspect: molecular function
Evidence codes: IBA biological aspect of ancestor; IEA electronic annotation

Genes annotated directly (2):
- ALPL (alkaline phosphatase, biomineralization associated): enables, IEA
- PHOSPHO1 (phosphoethanolamine/phosphocholine phosphatase 1): enables, IBA; IEA
